mitotic cytokinesis
Danio rerio, ZFIN single-gene phenotypes, by affected structure or process

A cell cycle process that results in the division of the cytoplasm of a cell after mitosis, resulting in the separation of the original cell into two daughter cells.

Identifier: GO:0000281
Synonyms: cytokinesis after mitosis
Parent terms: is a cytoskeleton-dependent cytokinesis; is a mitotic cell cycle process
Aspect: biological process

Genes whose perturbation gives this phenotype (1):
- esco2 (establishment of sister chromatid cohesion N-acetyltransferase 2): (decreased occurrence) esco2<hi2865Tg/hi2865Tg> ZDB-PUB-150606-7
